Gene set: Endometrial hyperplasia
Species: Homo sapiens
Database: Enrichr library PheWeb 2019
Set type: genes mapped to variants associated with a trait
Resource: http://pheweb.sph.umich.edu/

Genes (24):
RFLNA, PLCB1, CBLN4, ATP1B3, RBFOX3, ATXN2L, NIPA1, DGKB, MTUS2, RPRM, GABRD, TSLIG3A, SPANXN4, NBAS, DDX24, PLD1, GRK7, BLID, PRLHR, PCSK2, DPP10, SPAG17, SPINK2, NYAP2
